corneal dystrophy
Saccharomyces cerevisiae S288C, Alliance of Genome Resources disease annotations

Bilateral hereditary disorders of the cornea, usually autosomal dominant, which may be present at birth but more frequently develop during adolescence and progress slowly throughout life. Central macular dystrophy is transmitted as an autosomal recessive defect.

Identifier: DOID:2566
Synonyms: CORNEAL DYSTROPHY, DOMINANT/RECESSIVE; Corneal Stromal Dystrophy; Groenouw's Dystrophies; Groenouw Dystrophies; hereditary corneal dystrophies; hereditary corneal dystrophy
Parent terms: is a corneal disease; is a Hereditary Eye Diseases
Child terms with annotated genes: Bietti crystalline corneoretinal dystrophy (1); epithelial and subepithelial dystrophy (1); epithelial-stromal TGFBI dystrophy (1); stromal dystrophy (1); corneal endothelial dystrophy (3); Sveinsson chorioretinal atrophy (1); corneal dystrophy-perceptive deafness syndrome (1); spondylometaphyseal dysplasia with corneal dystrophy (1)
Evidence codes: IEA electronic annotation

Associated genes (2):
- YLR001C (uncharacterized protein): implicated via orthology, IEA based on TGFBI (Hsa), Tgfbi (Mmu)
- ELO3 (fatty acid elongase ELO3): implicated via orthology, IEA based on ELOVL4 (Hsa)

Further genes annotated to more specific terms (7):
- BOR1 (Bor1p)
- ERG11 (sterol 14-demethylase)
- FAB1 (1-phosphatidylinositol-3-phosphate 5-kinase)
- PLC1 (phosphatidylinositol phospholipase C)
- TEC1 (Tec1p)
- TSA1 (thioredoxin peroxidase TSA1)
- TSA2 (thioredoxin peroxidase TSA2)
